maintenance of blood-brain barrier
Danio rerio, Gene Ontology annotations

Maintaining the structure and function of the blood-brain barrier, thus ensuring specific regulated transport of substances (e.g. macromolecules, small molecules, ions) into the brain, and out of the brain into the blood circulation.

Identifier: GO:0035633
Synonyms: maintenance of BBB; maintenance of blood/brain barrier
Parent terms: is a tissue homeostasis
Child terms with annotated genes: regulation of blood-brain barrier permeability (4)
Aspect: biological process
Evidence codes: IMP mutant phenotype

Genes annotated directly (2):
- col4a1 (collagen, type IV, alpha 1): acts upstream of or within, IMP PMID:40846110
- mfsd2aa (MFSD2 lysolipid transporter A, lysophospholipid a): acts upstream of or within, IMP PMID:26005868

Further genes annotated to more specific terms (3):
- arhgef7b (Rho guanine nucleotide exchange factor 7b)
- tjp3 (tight junction protein 3)
- tjp2a (tight junction protein 2a (zona occludens 2))
